Organism: Homo sapiens
Source: Enrichr library Rare Diseases AutoRIF ARCHS4 Predictions
Set type: genes associated with a disease
Resource: https://amp.pharm.mssm.edu/geneshot/

Genes (200):
A1BG, ABCA7, ABTB1, AC018755.18, ACSM2A, ACSM5, ADAM8, ADGRE5, ADGRG3, ADH1A, ADH4, ADH6, AFM, AGXT, AKNA, ALOX5, ANGPTL3, AOAH, APOA5, APOBR, APOC4-APOC2, APOF, ARAP1, ARG1, ARHGAP27,
ARHGAP30, ARHGAP4, ARHGAP45, ARHGAP9, ARHGEF1, ARRB2, ASGR2, ATG16L2, BCL6, C11orf21, C1RL, C3P1, C6, C8A, C8B, CCDC88B, CD1D, CD300LB, CD302, CEACAM3, CFP, CHST15, CIDEB, CORO1A, CPB2,
CPPED1, CSF2RB, CSF3R, CTDSP1, CXCR1, CXCR2, CYP2C8, CYP2C9, CYP2D6, CYP2E1, CYP4A11, CYP4F3, CYTH1, CYTH4, DOK3, DPEP2, DPYS, DYSF, ECHDC2, EHBP1L1, EVI2B, F11, F2, F7, F9,
FAM157A, FCN1, FGD3, FGR, FMNL1, FMO3, FMO5, FPR1, FRAT1, FRY, FTCD, GLT1D1, GLYCTK, GMIP, GPSM3, GRK2, GYS2, HAL, HAO1, HCG27, HCK, HCLS1, HK3, HLA-B, HLA-C,
HLA-E, HP, HPR, HPX, HRH2, HSD17B6, ICAM3, IL17RA, IL6R, ITGAX, ITIH1, ITIH4, ITM2B, KCNE3, LILRA1, LILRA2, LILRA5, LILRA6, LILRB3, LRCH4, LRG1, LRRC25, LSP1, MASP2, MAT1A,
MBL2, MMP25, MPEG1, MSRB1, MYO1F, NADK, NBEAL2, NCF1, NCF1B, NCF2, NCF4, NFAM1, NLRC5, NLRP12, ORM1, ORM2, OSCAR, P2RY13, PAH, PARVG, PIK3CD, PLBD1, PLCB2, PLG, PLGLB2,
PPP1R12B, PPP1R3B, PROC, PSD4, PSTPIP1, PTAFR, PTPN6, RASGRP2, RASGRP4, RASSF2, RDH16, RGS14, RIN3, RNASE4, RP11-903H12.5, RP4-608O15.3, RP5-966M1.6, RXRA, SAA4, SDS, SEC16B, SECTM1, SERPINA1, SIGLEC14, SIGLEC5,
SIRPB1, SIRPB2, SLC12A9, SLC22A1, SLC22A7, SLC25A47, SLC38A3, SLC46A2, SMAP2, SPI1, SSH2, SUN2, TCIRG1, TEP1, TFEB, THEMIS2, TMEM63A, TNFRSF10C, TYK2, UGT2B7, UROC1, VSIR, WAS, YPEL3, ZDHHC18

Gene set: Absence of gluteal muscle
